# Hand clenching

Organism: Homo sapiens
Source: Enrichr library DisGeNET
Set type: genes associated with a disease
Resource: https://www.disgenet.org

Genes (9):
- L1CAM (L1 cell adhesion molecule)
- SMG9 (SMG9 nonsense mediated mRNA decay factor)
- WDR73 (WD repeat domain 73)
- ATP6V1E1 (ATPase H+ transporting V1 subunit E1)
- TBR1 (T-box brain transcription factor 1)
- CDK5 (cyclin dependent kinase 5)
- ZNF592 (zinc finger protein 592)
- DST (dystonin)
- MOGS (mannosyl-oligosaccharide glucosidase)
